Organism: Danio rerio
Source: Alliance of Genome Resources disease annotations
Evidence codes: IEA electronic annotation

Associated genes (3):
- tiam2a (TIAM Rac1 associated GEF 2a): implicated via orthology, IEA based on sif (Dme)
- dnmbp (dynamin binding protein): implicated via orthology, IEA based on DNMBP (Hsa)
- tiam1b (TIAM Rac1 associated GEF 1b): implicated via orthology, IEA based on sif (Dme)

Disease: cataract 48
A cataract that has material basis in homozygous mutation in the DNMBP gene on chromosome 10q24 and is characterized by infantile or early-childhood cataracts and visual impairment.
Identifier: DOID:0070354
Synonyms: CTRCT48; DNMBP-RELATED CONDITION
Parent terms: is a autosomal recessive disease; is a cataract
